Organism: Aspergillus nidulans FGSC A4
Source: Gene Ontology annotations
Aspect: biological process
Evidence codes: IEA electronic annotation

Genes annotated directly (1):
- ANIA_01666 (putative GTPase NOG2): involved in, IEA

Further genes annotated to more specific terms (1):
hulA

GO term: regulation of ribosomal subunit export from nucleus
Any process that modulates the frequency, rate or extent of ribosomal subunit export from nucleus.
Identifier: GO:2000200
Synonyms: regulation of ribosomal subunit export from cell nucleus; regulation of ribosomal subunit export out of nucleus; regulation of ribosomal subunit transport from nucleus to cytoplasm; regulation of ribosomal subunit-nucleus export
Parent terms: is a regulation of nucleocytoplasmic transport; is a regulation of ribonucleoprotein complex localization
Regulates: regulates ribosomal subunit export from nucleus
Child terms with annotated genes: regulation of ribosomal large subunit export from nucleus (1)
